Organism: Homo sapiens
Source: Harmonizome dataset DisGeNET Gene-Disease Associations
Set type: disease
Association: gene-disease associations curated from genetic association studies
Measurement: genetic association by data aggregation from genome-wide association and other genetic association studies

Genes (7):
- CFTR (CF transmembrane conductance regulator)
- CSF2RA (colony stimulating factor 2 receptor subunit alpha)
- CSF2RB (colony stimulating factor 2 receptor subunit beta)
- OAS1 (2'-5'-oligoadenylate synthetase 1)
- SCNN1A (sodium channel epithelial 1 subunit alpha)
- SCNN1B (sodium channel epithelial 1 subunit beta)
- SCNN1G (sodium channel epithelial 1 subunit gamma)

Gene set: Acute Infectious Pneumonia
Link: https://www.disgenet.org/browser/0/1/0/C4023112
